Organism: Bos taurus
Source: Gene Ontology annotations
Aspect: biological process
Evidence codes: IEA electronic annotation

Genes annotated directly (1):
- KCNQ1 (potassium voltage-gated channel subfamily Q member 1): involved in, IEA

Further genes annotated to more specific terms (1):
- NPHP3 (nephrocystin 3)

GO term: stomach development
The process whose specific outcome is the progression of the stomach over time, from its formation to the mature structure. The stomach is an expanded region of the vertebrate alimentary tract that serves as a food storage compartment and digestive organ.
Identifier: GO:0062094
Parent terms: is a animal gross anatomical part developmental process; part of digestive tract development
Child terms with annotated genes: determination of stomach left/right asymmetry (1)
